GO term: alanine-tRNA ligase activity
Species: Danio rerio
Database: Gene Ontology annotations
Description: Catalysis of the reaction: ATP + L-alanine + tRNA(Ala) = AMP + diphosphate + L-alanyl-tRNA(Ala).
Identifier: GO:0004813
Synonyms: alanyl-tRNA synthetase activity
Parent terms: is a aminoacyl-tRNA ligase activity
Aspect: molecular function
Evidence codes: IBA biological aspect of ancestor; IEA electronic annotation

Genes annotated directly (2):
- aars2 (alanyl-tRNA synthetase 2, mitochondrial (putative)): enables, IEA; IBA
- aars1 (alanyl-tRNA synthetase 1): enables, IEA
